# spiracle

Organism: Drosophila melanogaster
Source: Alliance of Genome Resources curated wild-type expression

Opening of the tracheal system on the surface of the body.

Genes expressed here (3):
- Abd-B (Abdominal B): (embryonic stage 12, immunohistochemistry) PMID:2575066; (embryonic stage 13, immunohistochemistry) PMID:2575066; 1 more
- LanB1 (LanB1): (embryonic stage, protein expression) PMID:1425586
- dpp (decapentaplegic): (third instar larval stage, RNA in situ) PMID:18068697

Further genes annotated to more specific terms (297):
CG6055, Hr3, toe, dyl, CG32302, Psa, Ldh, tal-AA, CG7724, e, Src42A, CG2150, Lmpt, arm, CG5618, CG14356, Lip1, Agps, ImpL2, Cpr62Bc, BicD, toto, CG8172, ems, Mad,
ct, Inx2, smash, CG17600, Tsp42Ee, ich, qsm, Ddc, sls, Pgant5, CG9689, Hexo1, Dif, CG9171, CG4702, RnrS, Fatp3, larp, E5, tal-3A, Cpr49Ae, RpL3, CG17646, CG13631, Fur1,
boi, pip, CG3630, aus, obst-A, Picot, kcc, pes, CG9717, Cpr51A, ds, TTLL15, Cad88C, Pka-C1, tal-2A, bab1, abd-A, Gld, CG4678, spz5, CG32170, Aldh-III, dsx, slbo, Btk,
CG11905, EndoU, CG42331, CG13004, Agpat3, CG33111, emb, ftz-f1, Oamb, sug, nyo, Ctns, CG12746, rgr, elB, CG17271, Cht2, Osi9, RhoGEF64C, CG17572, CG11409, l(3)E8-3-54, RhoGAP19D, NK7.1, Cad74A,
dsx-c73A, CG13506, Nrg, MsrA, CG2157, CG4666, MESR3, Cerk, Wdr62, CG7432, 18w, Jupiter, mas, Ser, Toll-7, CG14866, CG16798, Vajk4, Fatp1, Map205, RnrL, Fatp2, CG31321, mld, mey,
lolal, CG13705, CG9372, CG14636, CG34375, grh, CG14598, Est17, Dus2, cysu, l(2)A1-2-12, stich1, tal-1A, CG10657, Cda4, CG31344, salm, CG31145, Antp, CG10348, esg, CG12075, Spec2, CG32687, kmr,
Cpr56F, CG43980, grn, CG17919, rols, CG9691, CG7080, Xrp1, Eh, CG17124, Ama, Kal1, Mur18B, CG11370, per, dsb, Muc18B, Pgant1, Poxn, schlank, Elovl7, CG1441, ken, Sur, CG11275,
Mkp3, klu, CG17786, hoka, Pgant35A, CG10126, Fas2, CG6847, nrv2, salr, qtc, fng, CG41520, CG7675, Alp9, Osi15, kraken, hebe, fj, CG13640, Egm, CG7567, Pgant3, CG8303, Cyp49a1,
boly, CG15269, ChLD3, scb, tkv, sano, ITP, CG5002, Syn1, Snmp2, Hr39, fus, ro, Atet, dpy, puml, nau, Oct-TyrR, rho, CG16786, Cadps, L, Spn88Ea, aos, Np,
vri, CG13893, Fas1, CG16820, Cpr65Av, bon, Cpr97Eb, CG8568, tgo, CG12268, Nrt, dmt, CG6051, Pkn, bbg, CG42268, UK114, Mmp1, vir-1, trh, Kr, CG34232, Cad96Cb, Ect3, CG4036,
CG11380, CG3777, CG31523, CG13983, CG14960, CG30427, for, Osi12, emp, ppk10, Sarm, CG8026, Spn100A, Msp300, rhi, CG32137, CG13049, CG10345, mtg, CG12206, LManVI, blot, eyg, LamC, CG14569,
CG31036, nrv1, Egfr, daw, Rpt2, CG3376, CG8001, bmm, edl, GlcAT-P, crc, Mp, pot, TwdlT, CG9876, CG3328, sgg, CG8654, CG6928, CG42709, CG9747, MFS9

Identifier: FBbt:00005054
Parent terms: is a integumentary specialization; part of tracheal system
Child terms with annotated genes: embryonic/larval spiracle (298); adult spiracle (3)
